Organism: Drosophila melanogaster
Source: Gene Ontology annotations
Aspect: biological process
Evidence codes: IMP mutant phenotype

Genes annotated directly (1):
- ninaG (ninaG): involved in, IMP PMID:15640158; IMP PMID:16464863

Further genes annotated to more specific terms (16):
CG3842, CG7675, CG13833, CG31075, naz, CG2070, ninaB, Rdh1, Akr1B, firl, CG30491, CG30495, Ldsdh1, CG2065, mdy, Pdh

GO term: retinoid metabolic process
The chemical reactions and pathways involving retinoids, any member of a class of isoprenoids that contain or are derived from four prenyl groups linked head-to-tail. Retinoids include retinol and retinal and structurally similar natural derivatives or synthetic compounds, but need not have vitamin A activity.
Identifier: GO:0001523
Synonyms: retinoid metabolism
Parent terms: is a diterpenoid metabolic process
Child terms with annotated genes: vitamin A metabolic process (1); retinol metabolic process (15); retinoic acid metabolic process (1); retinal metabolic process (8)
